Drugs and their targets in the Therapeutic Target Database (DSigDB)
Organism: Homo sapiens

CHEMBL225230: inhibitor of DRD1
CHEMBL270426: inhibitor of DRD1
CHEMBL443953: inhibitor of DRD1
CHEMBL100572: inhibitor of DRD1
Bulbocapnine: inhibitor of DRD1
CHEMBL292418: inhibitor of DRD1
CHEMBL24077: inhibitor of DRD1
CHEMBL13101: inhibitor of DRD1
Melosmine: inhibitor of DRD1
CHEMBL57672: inhibitor of DRD1
CHEMBL515187: inhibitor of DRD1
CHEMBL253530: inhibitor of DRD1
CHEMBL418791: inhibitor of DRD1
CHEMBL53510: inhibitor of DRD1
CHEMBL57470: inhibitor of DRD1
CHEMBL516580: inhibitor of DRD1
CHEMBL442926: inhibitor of DRD1
IBZM: inhibitor of DRD1
CHEMBL445011: inhibitor of DRD1
CHEMBL99361: inhibitor of DRD1
CHEMBL253948: inhibitor of DRD1
3-Iodoboldine: inhibitor of DRD1
CHEMBL55693: inhibitor of DRD1
d-Coclaurine: inhibitor of DRD1
11-valeryloxynoraporphine: inhibitor of DRD1
Predicentrine: inhibitor of DRD1
CHEMBL53294: inhibitor of DRD1
CHEMBL503882: inhibitor of DRD1
methylergonovine: antagonist of DRD1; drug s of DRD1
fenoldopam: agonist of DRD1; drug s of DRD1
CHEMBL516151: inhibitor of DRD1
TEPA: inhibitor of DRD1
3-Chloroboldine: inhibitor of DRD1
CHEMBL407489: inhibitor of DRD1
CHEMBL451734: inhibitor of DRD1
CHEMBL507970: inhibitor of DRD1
CHEMBL478671: inhibitor of DRD1
CHEMBL300995: inhibitor of DRD1
Pukateine: inhibitor of DRD1
SCH-23390: antagonist of DRD1
